# peptide catabolic process (GO:0043171)

Organism: Caenorhabditis elegans
Source: WormEnrichr library GO Biological Process 2018
Set type: genes annotated to a Gene Ontology biological process

Genes (17):
R03G8.4, C28F5.4, R03G8.6, anp-1, Y53F4B.20, F22F7.7, ltah-1.1, Y70C5C.1, Y42A5A.1, T12E12.6, pam-1, F49B2.6, C02G6.2, F44E7.4, T16G12.1, AC3.5, Y67D8C.9
